SPNS3 (Homo sapiens): relations recorded in curated interaction databases

SPNS3 interacts with BPIFA1 (BioGRID) [PMID 33961781]; BPIFB1 (BioGRID) [PMID 33961781]; BTN2A2 (IntAct/BioGRID) [PMID 32296183]; CLCC1 (IntAct/BioGRID) [PMID 26186194, 28514442, 33961781]; DMBT1 (BioGRID) [PMID 33961781]; FXYD3 (IntAct/BioGRID) [PMID 32296183]; LACRT (BioGRID) [PMID 33961781]; LCN1 (BioGRID) [PMID 33961781]; LRRC25 (IntAct/BioGRID) [PMID 32296183]; LTF (BioGRID) [PMID 33961781]; MUC5B (BioGRID) [PMID 33961781]; PIGR (BioGRID) [PMID 33961781]; PLP1 (IntAct/BioGRID) [PMID 32296183]; PPIA (BioGRID) [PMID 33961781]; PPIB (BioGRID) [PMID 33961781]; STATH (IntAct/BioGRID) [PMID 32296183]; STRIT1 (IntAct) [PMID 32296183]; SYNGR1 (IntAct/BioGRID) [PMID 32296183]; TMEM60 (IntAct/BioGRID) [PMID 32296183]; ZG16B (BioGRID) [PMID 33961781].